Neutrophil, Milk
Homo sapiens, CellMarker 2.0

Cell Ontology: CL:0000775
Papers: Cellular and transcriptional diversity over the course of human lactation. Proceedings of the National Academy of Sciences of the United States of America 2022 (PMID 35377806)
Tissue: Milk
Condition: normal

Marker genes (2):
- CSF3R (colony stimulating factor 3 receptor): experiment (PMID 35377806)
- CXCL8 (C-X-C motif chemokine ligand 8): reported as IL8; experiment (PMID 35377806)
